apoptotic process
Rattus norvegicus, Gene Ontology annotations

A programmed cell death process which begins when a cell receives an internal (e.g. DNA damage) or external signal (e.g. an extracellular death ligand), and proceeds through a series of biochemical events (signaling pathway phase) which trigger an execution phase. The execution phase is the last step of an apoptotic process, and is typically characterized by rounding-up of the cell, retraction of pseudopodes, reduction of cellular volume (pyknosis), chromatin condensation, nuclear fragmentation (karyorrhexis), plasma membrane blebbing and fragmentation of the cell into apoptotic bodies. When the execution phase is completed, the cell has died.

Identifier: GO:0006915
Synonyms: apoptotic cell death; apoptotic programmed cell death; programmed cell death by apoptosis
Parent terms: is a programmed cell death
Child terms with annotated genes: inflammatory cell apoptotic process (9); apoptotic mitochondrial changes (80); muscle cell apoptotic process (16); myeloid cell apoptotic process (9); glial cell apoptotic process (11); anoikis (9); fibroblast apoptotic process (3); neuron apoptotic process (102); apoptotic process in bone marrow cell (1); leukocyte apoptotic process (39); endothelial cell apoptotic process (8); mesenchymal cell apoptotic process (3); apoptotic signaling pathway (286); execution phase of apoptosis (50); apoptotic process in response to mitochondrial fragmentation (1); melanocyte apoptotic process (1); apoptotic process involved in development (29); epithelial cell apoptotic process (33); fat cell apoptotic process (1); retinal cell apoptotic process (5)
Aspect: biological process
Further genes annotated only to more specific terms: 426
Evidence codes: IBA biological aspect of ancestor; IDA direct assay; IEA electronic annotation; IMP mutant phenotype; ISO sequence orthology; ISS sequence or structural similarity; NAS non-traceable author statement; TAS traceable author statement

Genes annotated directly (25):
- Ahr (aryl hydrocarbon receptor): involved in, TAS PMID:12213388
- Aifm1 (apoptosis inducing factor, mitochondria associated 1): involved in, IBA; IEA; ISO
- Bok (BCL2 family apoptosis regulator BOK): involved in, IDA PMID:9356461; IMP PMID:9356461; IEA; ISO
- Casp12 (caspase 12): acts upstream of or within, ISO | involved in, IBA
- Casp3 (caspase 3): acts upstream of or within, ISO | involved in, IBA; IEA; ISO
- Casp7 (caspase 7): acts upstream of or within, ISO | involved in, IBA; IEA; ISO
- Casp8 (caspase 8): acts upstream of or within, ISO | involved in, IEA; IBA; ISO
- Casp9 (caspase 9): acts upstream of or within, ISO | involved in, IBA; IEA; ISO
- Cideb (cell death-inducing DFFA-like effector b): acts upstream of or within, ISO | involved in, IEA; IBA
- Cidec (cell death-inducing DFFA-like effector c): acts upstream of or within, ISO | involved in, IEA; IBA
- Cyfip2 (cytoplasmic FMR1 interacting protein 2): involved in, IBA; ISO
- Dapk3 (death-associated protein kinase 3): involved in, IMP PMID:10602480; IEA; ISO
- Exoc5 (exocyst complex component 5): acts upstream of or within negative effect, ISO
- Gdf6 (growth differentiation factor 6): involved in, ISS
- Nhlh2 (nescient helix loop helix 2): acts upstream of or within positive effect, ISO
- Pawr (pro-apoptotic WT1 regulator): involved in, IDA PMID:16229834; IEA
- Pidd1 (p53-induced death domain protein 1): involved in, IEA; IBA; ISO
- Plscr3 (phospholipid scramblase 3): involved in, IBA; ISO
- Prkcd (protein kinase C, delta): involved in, IMP PMID:21696630; ISS; ISO
- Stk17b (serine/threonine kinase 17b): involved in, IMP PMID:11481038
- Tchp (trichoplein, keratin filament binding): involved in, IBA; ISO
- Tesk2 (testis associated actin remodelling kinase 2): involved in, NAS PMID:11418599
- Tf (transferrin): involved in, ISS
- Tfpt (TCF3 fusion partner): involved in, IDA PMID:16229834; IEA
- Tp53 (tumor protein p53): acts upstream of or within, ISO | involved in, IEA; ISO

Genes annotated directly: acts upstream of or within, ISO (66):
Dbndd2 Epo Bnip1 Shc4 Gpx4 Bcl2 Zfp36l1 Cryaa Ift57 Inppl1 Hip1 Fhad1 Smo Smad3 Topaz1 Thrb Usp53 Wt1 Galnt3 Col6a1 Ppif Umod Pdcd6 Ostn Ccr5
Traf7 Rbm14 Klf1 Minar2 Chek2 Lrriq1 Elp6 Cep70 Cycs Pten Scml2 Dio3 Ifng Errfi1 Ift80 Polb Mtfp1 Abcc1 Afp Lrp1 Cdk5 Bbln Kcnj11 Nr4a1 Mfsd8
Eva1a Dnaja3 Sfrp2 Dmd Epg5 Fbxo21 Gpx1 Muc2 Cd2ap Comp Dap Kcnj8 Fchsd1 Aatk Rfk Taf10

Genes annotated directly: involved in, IEA (30):
- Apaf1 (apoptotic peptidase activating factor 1)
- Bcl10 (BCL10, immune signaling adaptor)
- Bcl2l2 (Bcl2-like 2)
- Bik (BCL2-interacting killer)
- Birc6 (baculoviral IAP repeat-containing 6)
- Bmf (Bcl2 modifying factor)
- Cdkn2a (cyclin-dependent kinase inhibitor 2A)
- Cidea (cell death-inducing DFFA-like effector a)
- Ctsc (cathepsin C)
- Ctsh (cathepsin H)
- Cul3 (cullin 3)
- Dap3 (death associated protein 3)
- Dedd (death effector domain-containing)
- Dedd2 (death effector domain containing 2)
- Dffa (DNA fragmentation factor subunit alpha)
- Dffb (DNA fragmentation factor subunit beta)
- Diablo (diablo, IAP-binding mitochondrial protein)
- Diablol1 (diablo, IAP-binding mitochondrial protein like 1)
- Faslg (Fas ligand)
- Gramd4 (GRAM domain containing 4)
- Nkx3-1 (NK3 homeobox 1)
- Notch2 (notch receptor 2)
- Pak5 (p21 (RAC1) activated kinase 5)
- Rnf152 (ring finger protein 152)
- Sav1 (salvador family WW domain containing protein 1)
- Tnfrsf9 (TNF receptor superfamily member 9)
- Tnfsf12 (TNF superfamily member 12)
- Tp63 (tumor protein p63)
- Tp73 (tumor protein p73)
- Xaf1 (XIAP associated factor 1)

Genes annotated directly: involved in, IEA; ISO (16):
- Stk4 (serine/threonine kinase 4)
- Pmp22 (peripheral myelin protein 22)
- Parp1 (poly (ADP-ribose) polymerase 1)
- Tnfrsf21 (TNF receptor superfamily member 21)
- Myd88 (MYD88, innate immune signal transduction adaptor)
- Bad (BCL2-associated agonist of cell death)
- Tbx2 (T-box transcription factor 2)
- Ripk2 (receptor-interacting serine-threonine kinase 2)
- Bcl2l14 (Bcl2-like 14)
- Mdm2 (MDM2 proto-oncogene)
- Melk (maternal embryonic leucine zipper kinase)
- C1h19orf12 (similar to human chromosome 19 open reading frame 12)
- Rb1 (RB transcriptional corepressor 1)
- Ercc2 (ERCC excision repair 2, TFIIH core complex helicase subunit)
- Mcm2 (minichromosome maintenance complex component 2)
- Emp3 (epithelial membrane protein 3)

Genes annotated directly: involved in, ISO (21):
- Atf2 (activating transcription factor 2)
- Bbc3 (Bcl-2 binding component 3)
- Brat1 (BRCA1-associated ATM activator 1)
- Dux4 (double homeobox 4)
- Emp1 (epithelial membrane protein 1)
- Ep300 (EP300 lysine acetyltransferase)
- Ercc3 (ERCC excision repair 3, TFIIH core complex helicase subunit)
- Gzmm (granzyme M)
- Ifi27 (interferon, alpha-inducible protein 27)
- Ifi27l2a (interferon, alpha-inducible protein 27 like 2A)
- Kat5 (lysine acetyltransferase 5)
- Kremen1 (kringle containing transmembrane protein 1)
- Marcks (myristoylated alanine rich protein kinase C substrate)
- Paep (progestagen associated endometrial protein)
- Pml (PML nuclear body scaffold)
- Ppard (peroxisome proliferator-activated receptor delta)
- Prickle1 (prickle planar cell polarity protein 1)
- Relt (RELT, TNF receptor)
- Tgfbr2 (transforming growth factor, beta receptor 2)
- Tnfrsf1a (TNF receptor superfamily member 1A)
- Zfp385a (zinc finger protein 385A)

Genes annotated directly: acts upstream of or within, ISO | involved in, IEA (4):
Bcl2l13, Cul1, Fas, Pmaip1

Genes annotated directly: involved in, ISS; ISO (13):
- Plscr1 (phospholipid scramblase 1)
- Ogt (O-linked N-acetylglucosamine (GlcNAc) transferase)
- Emp2 (epithelial membrane protein 2)
- Ddit3 (DNA-damage inducible transcript 3)
- Fastkd2 (FAST kinase domains 2)
- Ppial4d (peptidylprolyl isomerase A (cyclophilin A)-like 4D)
- Cib1 (calcium and integrin binding 1)
- Bag6 (BAG cochaperone 6)
- Vdac1 (voltage-dependent anion channel 1)
- Akap1 (A-kinase anchoring protein 1)
- Ppia (peptidylprolyl isomerase A)
- Foxo1 (forkhead box O1)
- Irf1 (interferon regulatory factor 1)

Genes annotated directly: involved in, IBA (6):
- Atcay (ATCAY kinesin light chain interacting caytaxin)
- Casp6 (caspase 6)
- Pdcd2l (programmed cell death 2-like)
- Casp2 (caspase 2)
- Ddit4 (DNA-damage-inducible transcript 4)
- Cflar (CASP8 and FADD-like apoptosis regulator)

Genes annotated directly: acts upstream of or within, ISO | involved in, ISO (4):
Dapk1 Bak1 Bax Bnipl

Genes annotated directly: involved in, ISS; IEA; ISO (4):
Fadd, Nsg1, Pbld1, Ripk1

Shown not to apply (5):
- Fgf13 (fibroblast growth factor 13): involved in, ISO
- Adam15 (ADAM metallopeptidase domain 15): involved in, ISO
- Trpv2 (transient receptor potential cation channel, subfamily V, member 2): involved in, ISO
- Tgfb1 (transforming growth factor, beta 1)
- Efna5 (ephrin A5): involved in, ISO
